Cell type: ENS neurons, Stomach
Species: Homo sapiens
Database: ScType database
Tissue: Stomach

Expressed markers (15):
- ATCAY (ATCAY kinesin light chain interacting caytaxin)
- ATP1A3 (ATPase Na+/K+ transporting subunit alpha 3)
- CNGB1 (cyclic nucleotide gated channel subunit beta 1)
- CNTN5 (contactin 5)
- DCX (doublecortin)
- FAM163A (family with sequence similarity 163 member A)
- GAP43 (growth associated protein 43)
- INA (internexin neuronal intermediate filament protein alpha)
- KCNIP4 (potassium voltage-gated channel interacting protein 4)
- NKAIN1 (sodium/potassium transporting ATPase interacting 1)
- PRPH (peripherin)
- RP11-457K10.1
- STAC (SH3 and cysteine rich domain)
- STMN2 (stathmin 2)
- TCEAL5 (transcription elongation factor A like 5)
